# hepatic encephalopathy

Organism: Xenopus laevis
Source: Alliance of Genome Resources disease annotations
Evidence codes: IEA electronic annotation

A brain disease that is characterized by loss of brain function, the occurrence of confusion, altered level of consciousness, and coma that results when the liver is unable to remove toxins from the blood.

Associated genes (1):
- gc.S (group-specific component (vitamin D binding protein) S homeolog): marker via orthology, IEA based on GC (Hsa)

Further genes annotated to more specific terms (6):
- dguok.S (deoxyguanosine kinase S homeolog)
- tfam.S (transcription factor A, mitochondrial S homeolog)
- dguok.L (deoxyguanosine kinase L homeolog)
- gfm1.S (G elongation factor, mitochondrial 1 S homeolog)
- tfam.L (transcription factor A, mitochondrial L homeolog)
- gfm1.L (G elongation factor, mitochondrial 1 L homeolog)

Identifier: DOID:13413
Synonyms: Fulminant Hepatic Failure with Cerebral Edema; Hepatic Stupor; Hepatocerebral Encephalopathy; Portal Systemic Encephalopathy; portosystemic encephalopathy
Parent terms: is a syndrome; is a Metabolic Brain Diseases; is a Liver Failure; is a brain disease
Child terms with annotated genes: mitochondrial DNA depletion syndrome 3 (2); mitochondrial DNA depletion syndrome 15 (2); combined oxidative phosphorylation deficiency 1 (2)
